GO term: Atg1/ULK1 kinase complex
Species: Homo sapiens
Database: Gene Ontology annotations
Description: A protein complex consisting of Atg1 (or Atg1 homologs e.g. ULK1, ULK2 in mammals) and Atg13 along with other proteins that regulate its function (e.g. Atg17 in yeast or RB1CC1(FIP200) in mammals). This complex has serine/threonine protein kinase activity and is involved in autophagosome formation.
Identifier: GO:1990316
Synonyms: ATG1 kinase complex; ATG1-ATG13 complex; ATG1/ULK1 signaling complex; Atg1p signalling complex; autophagy-initiation complex; ULK complex
Parent terms: is a serine/threonine protein kinase complex; part of cytoplasm
Aspect: cellular component
Evidence codes: IBA biological aspect of ancestor; IDA direct assay; IEA electronic annotation; IPI physical interaction

Genes annotated directly (8):
- ULK1 (unc-51 like autophagy activating kinase 1): part of, IPI with RB1CC1 PMID:19211835; IPI PMID:19597335
- RB1CC1 (RB1 inducible coiled-coil 1): part of, IPI with RB1CC1 PMID:19211835; IPI PMID:19597335; IBA; IEA
- SMCR8 (SMCR8-C9orf72 complex subunit): colocalizes with, IDA PMID:27193190 | part of, IDA PMID:28195531
- ATG101 (autophagy related 101): part of, IPI PMID:19597335; IBA
- ATG13 (autophagy related 13): part of, IPI with ULK1 PMID:19211835; IPI with RB1CC1 PMID:19211835; IPI PMID:19597335; IEA; 1 more
- SESN2 (sestrin 2): part of, IPI with Atg1/ULK1 kinase complex PMID:25040165
- TBC1D5 (TBC1 domain family member 5): colocalizes with, IDA PMID:24603492
- C9orf72 (C9orf72-SMCR8 complex subunit): colocalizes with, IDA PMID:27193190
